Organism: Rattus norvegicus
Source: Alliance of Genome Resources disease annotations
Evidence codes: IEA electronic annotation

Associated genes (3):
- Caprin2 (caprin family member 2): implicated via orthology, IEA based on Caprin2 (Mmu)
- Cyp1b1 (cytochrome P450, family 1, subfamily b, polypeptide 1): implicated via orthology, IEA based on CYP1B1 (Hsa)
- Pax6 (paired box 6): implicated via orthology, IEA based on Pax6 (Mmu)

Further genes annotated to more specific terms (1):
- B3glct (beta 3-glucosyltransferase)

Disease: Peters anomaly
A corneal disease characterized by a central corneal leukoma and absence of the posterior corneal stroma and Descemet membrane that has material basis in mutation in the PAX6 gene on chromosome 11p13, the PITX2 gene on chromosome 4q25, the CYP1B1 gene on chromosome 2p22.2, or the FOXC1 gene on chromosome 6p25.3.
Identifier: DOID:0060673
Parent terms: is a anterior segment dysgenesis 5; is a Corneal Opacity
Child terms with annotated genes: Peters plus syndrome (1)
